# ZNF408 (zinc finger protein 408)

Organism: Homo sapiens
Source: TransmiR v3, ChIP-seq

Level 1: binding at a predicted promoter (1):
hsa-mir-12136
